retinal vasculitis
Homo sapiens, Harmonizome dataset DISEASES Text-mining Gene-Disease Association Evidence Scores

Set type: disease
Association: gene-disease associations from automated text-mining of biomedical literature
Measurement: association by text-mining

Genes (31):
- SAG (S-antigen visual arrestin)
- RBP3 (retinol binding protein 3)
- C4B (complement C4B (Chido/Rodgers blood group))
- HLA-B (major histocompatibility complex, class I, B)
- TRAF5 (TNF receptor associated factor 5)
- TNFRSF1B (TNF receptor superfamily member 1B)
- CRYBB1 (crystallin beta B1)
- BLOC1S6 (biogenesis of lysosomal organelles complex 1 subunit 6)
- CD4 (CD4 molecule)
- CCL4L2 (C-C motif chemokine ligand 4 like 2)
- CCL4L1 (C-C motif chemokine ligand 4 like 1)
- WNT10A (Wnt family member 10A)
- IL33 (interleukin 33)
- KLRD1 (killer cell lectin like receptor D1)
- TNF (tumor necrosis factor)
- MRAP (melanocortin 2 receptor accessory protein)
- HLA-A (major histocompatibility complex, class I, A)
- CCL2 (C-C motif chemokine ligand 2)
- CX3CL1 (C-X3-C motif chemokine ligand 1)
- IKBKG (inhibitor of nuclear factor kappa B kinase regulatory subunit gamma)
- WDFY2 (WD repeat and FYVE domain containing 2)
- CFP (complement factor properdin)
- PRTN3 (proteinase 3)
- CX3CR1 (C-X3-C motif chemokine receptor 1)
- ACE (angiotensin I converting enzyme)
- CCL4 (C-C motif chemokine ligand 4)
- TTR (transthyretin)
- ICAM1 (intercellular adhesion molecule 1)
- HPGDS (hematopoietic prostaglandin D synthase)
- KLRK1 (killer cell lectin like receptor K1)
- CD79A (CD79a molecule)
